Organism: Homo sapiens
Source: Harmonizome dataset MiRTarBase microRNA Targets
Set type: microRNA
Association: target gene-microRNA associations from low-throughput or high-throughput microRNA targeting studies
Measurement: association by data aggregation

Genes (45):
- USP21 (ubiquitin specific peptidase 21)
- HJURP (Holliday junction recognition protein)
- CRTC3 (CREB regulated transcription coactivator 3)
- ATP2A2 (ATPase sarcoplasmic/endoplasmic reticulum Ca2+ transporting 2)
- LRRN2 (leucine rich repeat neuronal 2)
- LGALS3BP (galectin 3 binding protein)
- XRCC6 (X-ray repair cross complementing 6)
- CEP85 (centrosomal protein 85)
- NDUFA3 (NADH:ubiquinone oxidoreductase subunit A3)
- RPL23A (ribosomal protein L23a)
- R3HDM2 (R3H domain containing 2)
- C17orf58 (chromosome 17 open reading frame 58)
- PRR14L (proline rich 14 like)
- HNRNPUL1 (heterogeneous nuclear ribonucleoprotein U like 1)
- SLC7A1 (solute carrier family 7 member 1)
- OXA1L (OXA1L mitochondrial inner membrane insertase)
- FBRS (fibrosin)
- RREB1 (ras responsive element binding protein 1)
- HMGA1 (high mobility group AT-hook 1)
- COA4 (cytochrome c oxidase assembly factor 4 homolog)
- H2AC18 (H2A clustered histone 18)
- SSPOP (SCO-spondin, pseudogene)
- INPPL1 (inositol polyphosphate phosphatase like 1)
- CHPF2 (chondroitin polymerizing factor 2)
- GPI (glucose-6-phosphate isomerase)
- SLC7A5 (solute carrier family 7 member 5)
- BAZ2A (bromodomain adjacent to zinc finger domain 2A)
- POR (cytochrome p450 oxidoreductase)
- NACA (nascent polypeptide associated complex subunit alpha)
- CRLF3 (cytokine receptor like factor 3)
- AGO2 (argonaute RISC catalytic component 2)
- TXNRD2 (thioredoxin reductase 2)
- OGT (O-linked N-acetylglucosamine (GlcNAc) transferase)
- HDAC1 (histone deacetylase 1)
- LCT (lactase)
- CAPN15 (calpain 15)
- MEPCE (methylphosphate capping enzyme)
- U2AF2 (U2 small nuclear RNA auxiliary factor 2)
- MOSPD3 (motile sperm domain containing 3)
- RPL3 (ribosomal protein L3)
- UBE2C (ubiquitin conjugating enzyme E2 C)
- NRSN2 (neurensin 2)
- ZFP36L2 (ZFP36 like 2 zinc finger CCCH-type)
- METTL23 (methyltransferase 23, arginine)
- CDC123 (cell division cycle 123)

Gene list: hsa-miR-671-5p
Link: http://mirtarbase.mbc.nctu.edu.tw/php/detail.php?mirtid=MIRT039256
